Organism: Mus musculus
Source: Enrichr library MGI Mammalian Phenotype Level 4 2024
Set type: genes associated with a phenotype
Resource: http://www.informatics.jax.org/

Genes (9):
- Atp5if1 (ATP synthase inhibitory factor subunit 1)
- Cacna1s (calcium channel, voltage-dependent, L type, alpha 1S subunit)
- Chchd2 (coiled-coil-helix-coiled-coil-helix domain containing 2)
- Fxn (frataxin)
- Ndufs6 (NADH:ubiquinone oxidoreductase core subunit S6)
- Ostn (osteocrin)
- Pla2g6 (phospholipase A2, group VI)
- Prkn (parkin RBR E3 ubiquitin protein ligase)
- Vps35 (VPS35 retromer complex component)

Set: Decreased Mitochondrial Size MP:0011631
